GO term: positive regulation of actin filament depolymerization
Species: Sus scrofa
Database: Gene Ontology annotations
Description: Any process that activates or increases the frequency, rate or extent of actin depolymerization.
Identifier: GO:0030836
Synonyms: actin filament destabilization; positive regulation of actin depolymerization; up regulation of actin filament depolymerization; up-regulation of actin filament depolymerization; upregulation of actin filament depolymerization
Parent terms: is a regulation of actin filament depolymerization; is a positive regulation of cytoskeleton organization; is a positive regulation of protein depolymerization; is a positive regulation of supramolecular fiber organization
Regulates: positively regulates actin filament depolymerization
Child terms with annotated genes: actin filament uncapping (1); negative regulation of barbed-end actin filament capping (2)
Aspect: biological process
Evidence codes: IEA electronic annotation; ISS sequence or structural similarity

Genes annotated directly (1):
- DSTN (destrin, actin depolymerizing factor): involved in, ISS

Genes annotated directly: involved in, IEA (5):
- VIL1 (villin 1)
- CFL2 (cofilin 2)
- F2RL1 (F2R like trypsin receptor 1)
- PLEK (pleckstrin)
- PDXP (pyridoxal phosphatase)

Further genes annotated to more specific terms (2):
CRACD, CARMIL1
